Organism: Homo sapiens
Source: Enrichr library Rummagene transcription factors
Set type: gene sets mined from supplementary tables of open-access papers
Resource: https://rummagene.com/

Genes (60):
SVEP1, PCDH17, SGCG, PURG, F9, IL12RB2, DNA2, SF3B1, FMNL3, PLCL1, IFNAR2, PRICKLE1, MEGF10, PPP4R3A, PHC3, OR2L13, KLHL25, TTN, PTPRT, DDX3X, UBC, KCNJ6, EOMES, USP44, TLN2,
PAPOLA, IGSF3, SLC25A45, CENPE, PPP1CC, LNPEP, PARPBP, TRIL, DCLK1, ZDHHC3, KDR, ARHGEF10, CASS4, ATM, OGDHL, PRKCQ, BLTP1, GPR87, CADPS2, SERPINB2, TRPM3, ZNF384, LCP1, WNK1, PTPN11,
CUX2, TP53, MTOR, MYH1, MYD88, KCNJ5, URGCP, TSPAN7, SPOP, CCDC18

Gene set: PMC5538547-supp Gr.217331.116 Supplemental Table S3.xlsx-DNA And CCF-Table 3 Frequency Of Genetic Alterations Determined From Single-Cell DNA And RNA Analysis PITX1
Study: PMC5538547
